Organism: Candida parapsilosis CDC317
Source: Gene Ontology annotations
Aspect: cellular component
Evidence codes: IEA electronic annotation

Genes annotated directly (1):
- CPAR2_703010 (uncharacterized protein): located in, IEA

GO term: extrinsic component of intraperoxisomal membrane
The component of the intraperoxisomal membrane consisting of gene products and protein complexes that are loosely bound to one of its surfaces, but not integrated into the hydrophobic region.
Identifier: GO:0005780
Synonyms: extrinsic to intraperoxisomal membrane
Parent terms: is a extrinsic component of organelle membrane; part of peroxisomal membrane
